# d816v

Organism: Homo sapiens
Source: Harmonizome dataset GeneRIF Biological Term Annotations
Set type: biological term
Association: gene-biological term associations from literature-supported statements describing functions of genes
Measurement: association by literature curation

Genes (9):
- KIT (KIT proto-oncogene, receptor tyrosine kinase)
- PDGFRA (platelet derived growth factor receptor alpha)
- RUNX1 (RUNX family transcription factor 1)
- CASP3 (caspase 3)
- NRAS (NRAS proto-oncogene, GTPase)
- FLT3 (fms related receptor tyrosine kinase 3)
- OSM (oncostatin M)
- FIP1L1 (factor interacting with PAPOLA and CPSF1)
- BCL2L11 (BCL2 like 11)
